Organism: Mus musculus
Source: CellMarker 2.0
Tissue: Bone marrow
Condition: normal

Marker genes (2):
- Klf1 (Kruppel-like transcription factor 1 (erythroid)): experiment (PMID 31291568)
- Ca1 (carbonic anhydrase 1): experiment (PMID 31291568)

Cell type: Early erythroid cell, Bone marrow
Papers: Mapping Distinct Bone Marrow Niche Populations and Their Differentiation Paths. Cell reports 2019 (PMID 31291568)
